Organism: Homo sapiens
Source: TFLink, small- and large-scale evidence (part 1 of 4)

Targets (14265):
A1BG, A2M, A4GALT, A4GNT, AAAS, AACS, AADAC, AADAT, AAGAB, AAK1, AAMDC, AAMP, AANAT, AAR2, AARS1, AARS2, AARSD1, AASDH, AASDHPPT, AASS, AATF, ABAT, ABCA1, ABCA10, ABCA2,
ABCA3, ABCA5, ABCA6, ABCA7, ABCA9, ABCB1, ABCB10, ABCB6, ABCB7, ABCB8, ABCB9, ABCC1, ABCC10, ABCC11, ABCC12, ABCC3, ABCC4, ABCC5, ABCC8, ABCC9, ABCD1, ABCD2, ABCD3, ABCD4, ABCE1,
ABCF1, ABCF2, ABCF3, ABCG1, ABCG2, ABCG4, ABCG5, ABCG8, ABHD1, ABHD10, ABHD11, ABHD12, ABHD13, ABHD14A, ABHD14A-ACY1, ABHD14B, ABHD15, ABHD16A, ABHD17A, ABHD17B, ABHD17C, ABHD18, ABHD2, ABHD3, ABHD4,
ABHD5, ABHD6, ABHD8, ABI1, ABI2, ABI3, ABI3BP, ABITRAM, ABL1, ABL2, ABLIM1, ABLIM2, ABLIM3, ABR, ABRACL, ABRAXAS1, ABRAXAS2, ABT1, ABTB1, ABTB2, ABTB3, ACAA1, ACAA2, ACACA, ACACB,
ACAD10, ACAD11, ACAD8, ACAD9, ACADL, ACADM, ACADS, ACADSB, ACADVL, ACAP1, ACAP2, ACAP3, ACAT1, ACAT2, ACBD3, ACBD4, ACBD5, ACBD6, ACBD7, ACCS, ACD, ACE, ACE2, ACER2, ACER3,
ACHE, ACIN1, ACKR2, ACKR3, ACLY, ACO1, ACO2, ACOD1, ACOT11, ACOT12, ACOT13, ACOT4, ACOT7, ACOT8, ACOT9, ACOX1, ACOX2, ACOX3, ACOXL, ACP1, ACP2, ACP3, ACP5, ACP6, ACSBG1,
ACSBG2, ACSF2, ACSF3, ACSL1, ACSL3, ACSL4, ACSL5, ACSL6, ACSM1, ACSM3, ACSS1, ACSS2, ACSS3, ACTA1, ACTA2, ACTB, ACTBL2, ACTC1, ACTG1, ACTL6A, ACTL6B, ACTMAP, ACTN1, ACTN2, ACTN3,
ACTN4, ACTR10, ACTR1A, ACTR1B, ACTR2, ACTR3, ACTR3B, ACTR3C, ACTR5, ACTR6, ACTR8, ACVR1, ACVR1B, ACVR1C, ACVR2A, ACVRL1, ACY1, ACY3, ACYP1, ACYP2, ADA, ADA2, ADAD1, ADAM10, ADAM11,
ADAM12, ADAM15, ADAM17, ADAM19, ADAM2, ADAM22, ADAM23, ADAM28, ADAM32, ADAM33, ADAM7, ADAM8, ADAM9, ADAMDEC1, ADAMTS1, ADAMTS10, ADAMTS12, ADAMTS13, ADAMTS14, ADAMTS15, ADAMTS17, ADAMTS3, ADAMTS6, ADAMTS7, ADAMTSL2,
ADAMTSL4, ADAMTSL5, ADAP1, ADAP2, ADAR, ADARB1, ADARB2, ADAT1, ADAT2, ADAT3, ADCK1, ADCK2, ADCK5, ADCY2, ADCY3, ADCY4, ADCY5, ADCY7, ADCY8, ADCY9, ADCYAP1, ADD1, ADD2, ADD3, ADGRA2,
ADGRB1, ADGRB2, ADGRD1, ADGRD2, ADGRE1, ADGRE3, ADGRE5, ADGRF1, ADGRF3, ADGRG1, ADGRG3, ADGRG6, ADGRL1, ADGRL2, ADGRV1, ADH5, ADH6, ADH7, ADHFE1, ADI1, ADIPOQ, ADIPOR1, ADIPOR2, ADISSP, ADK,
ADM, ADM5, ADNP, ADNP2, ADO, ADORA1, ADORA2A, ADORA2B, ADPGK, ADPRH, ADPRHL1, ADPRM, ADPRS, ADRA1A, ADRA1D, ADRA2A, ADRA2B, ADRB1, ADRM1, ADSL, ADSS1, ADSS2, ADTRP, AEBP2, AEN,
AFAP1, AFAP1L1, AFDN, AFF1, AFF2, AFF3, AFF4, AFG1L, AFG2A, AFG2B, AFG3L2, AFM, AFMID, AFP, AFTPH, AGA, AGAP1, AGAP2, AGAP3, AGBL2, AGBL3, AGBL5, AGFG1, AGFG2, AGGF1,
AGK, AGL, AGMAT, AGMO, AGO1, AGO2, AGO3, AGO4, AGPAT1, AGPAT2, AGPAT3, AGPAT4, AGPAT5, AGPS, AGR2, AGRN, AGTPBP1, AGTR1, AGTRAP, AHCTF1, AHCY, AHCYL1, AHCYL2, AHDC1, AHI1,
AHNAK, AHNAK2, AHR, AHRR, AHSA1, AHSA2P, AIDA, AIF1L, AIFM1, AIFM2, AIFM3, AIG1, AIM2, AIMP1, AIMP2, AIP, AIPL1, AIRE, AIRIM, AJM1, AJUBA, AK2, AK3, AK4, AK5,
AK6, AK7, AK8, AK9, AKAP1, AKAP10, AKAP11, AKAP13, AKAP17A, AKAP19, AKAP3, AKAP5, AKAP6, AKAP7, AKAP8, AKAP8L, AKAP9, AKIP1, AKIRIN1, AKIRIN2, AKNA, AKNAD1, AKR1A1, AKR1B1, AKR1B15,
AKR1C3, AKR1D1, AKR7A2, AKT1, AKT1S1, AKT2, AKT3, AKTIP, ALAD, ALAS1, ALCAM, ALDH16A1, ALDH18A1, ALDH1A2, ALDH1A3, ALDH1B1, ALDH2, ALDH3A1, ALDH3A2, ALDH3B1, ALDH4A1, ALDH5A1, ALDH6A1, ALDH7A1, ALDH9A1,
ALDOA, ALDOC, ALG1, ALG10, ALG10B, ALG11, ALG12, ALG13, ALG14, ALG2, ALG3, ALG5, ALG6, ALG8, ALG9, ALK, ALKAL2, ALKBH1, ALKBH2, ALKBH3, ALKBH4, ALKBH5, ALKBH6, ALKBH7, ALKBH8,
ALMS1, ALOX12B, ALOX15, ALOX5, ALOX5AP, ALOXE3, ALPK1, ALPK2, ALPK3, ALPL, ALS2, ALS2CL, ALX4, ALYREF, AMACR, AMBRA1, AMD1, AMDHD1, AMDHD2, AMER1, AMFR, AMIGO1, AMIGO2, AMIGO3, AMMECR1,
AMMECR1L, AMN, AMN1, AMOT, AMOTL1, AMOTL2, AMPD2, AMPD3, AMPH, AMY2B, AMZ1, AMZ2, ANAPC1, ANAPC10, ANAPC11, ANAPC13, ANAPC15, ANAPC16, ANAPC2, ANAPC4, ANAPC5, ANAPC7, ANG, ANGEL1, ANGEL2,
ANGPTL2, ANGPTL4, ANGPTL6, ANGPTL7, ANK2, ANK3, ANKAR, ANKDD1A, ANKEF1, ANKFN1, ANKFY1, ANKH, ANKHD1, ANKHD1-EIF4EBP3, ANKIB1, ANKK1, ANKLE1, ANKLE2, ANKMY1, ANKMY2, ANKRA2, ANKRD10, ANKRD11, ANKRD12, ANKRD13A,
ANKRD13B, ANKRD13C, ANKRD13C-DT, ANKRD13D, ANKRD16, ANKRD17, ANKRD18A, ANKRD18B, ANKRD22, ANKRD23, ANKRD24, ANKRD26, ANKRD27, ANKRD28, ANKRD30BL, ANKRD31, ANKRD33, ANKRD33B, ANKRD34A, ANKRD35, ANKRD36, ANKRD36B, ANKRD37, ANKRD39, ANKRD40,
ANKRD42, ANKRD44, ANKRD46, ANKRD49, ANKRD50, ANKRD52, ANKRD53, ANKRD54, ANKRD55, ANKRD6, ANKRD60, ANKRD63, ANKRD7, ANKRD9, ANKS1A, ANKS1B, ANKS3, ANKS6, ANKUB1, ANKZF1, ANLN, ANO10, ANO2, ANO4, ANO6,
ANO7, ANO8, ANO9, ANP32A, ANP32B, ANP32E, ANPEP, ANTKMT, ANTXR1, ANTXR2, ANTXRL, ANXA1, ANXA11, ANXA13, ANXA2, ANXA2R, ANXA3, ANXA4, ANXA5, ANXA6, ANXA7, ANXA9, AOAH, AOC1, AOPEP,
AOX1, AP1AR, AP1B1, AP1G1, AP1G2, AP1M1, AP1S1, AP1S2, AP1S3, AP2A1, AP2A2, AP2B1, AP2M1, AP2S1, AP3B1, AP3B2, AP3D1, AP3M1, AP3M2, AP3S1, AP3S2, AP4B1, AP4E1, AP4M1, AP4S1,
AP5B1, AP5M1, AP5S1, AP5Z1, APAF1, APBA1, APBA2, APBA3, APBB1, APBB1IP, APBB2, APBB3, APC, APC2, APEH, APEX1, APEX2, APH1A, APH1B, API5, APIP, APLF, APLN, APLP1, APLP2,
APMAP, APOBEC3A, APOBEC3B, APOBEC3C, APOBEC3D, APOBEC3F, APOBEC3G, APOBEC3H, APOBR, APOC4, APOL1, APOL2, APOL3, APOL4, APOL6, APOLD1, APOM, APOO, APOOL, APP, APPBP2, APPL1, APPL2, APRT, APTX,
AQP11, AQP3, AQP5, AQP6, AQP7, AQR, ARAP1, ARAP2, ARAP3, ARB2A, ARC, ARCN1, AREG, AREL1, ARF1, ARF3, ARF4, ARF5, ARF6, ARFGAP1, ARFGAP2, ARFGAP3, ARFGEF1, ARFGEF2, ARFIP1,
ARFIP2, ARFRP1, ARG2, ARGLU1, ARHGAP1, ARHGAP11A, ARHGAP11B, ARHGAP12, ARHGAP15, ARHGAP17, ARHGAP18, ARHGAP19, ARHGAP20, ARHGAP21, ARHGAP22, ARHGAP23, ARHGAP25, ARHGAP26, ARHGAP27, ARHGAP28, ARHGAP30, ARHGAP31, ARHGAP32, ARHGAP33, ARHGAP35,
ARHGAP36, ARHGAP4, ARHGAP40, ARHGAP42, ARHGAP45, ARHGAP5, ARHGAP9, ARHGDIA, ARHGDIB, ARHGDIG, ARHGEF1, ARHGEF10, ARHGEF10L, ARHGEF11, ARHGEF12, ARHGEF16, ARHGEF17, ARHGEF18, ARHGEF19, ARHGEF2, ARHGEF25, ARHGEF26, ARHGEF28, ARHGEF3, ARHGEF33,
ARHGEF37, ARHGEF38, ARHGEF39, ARHGEF4, ARHGEF40, ARHGEF6, ARHGEF7, ARHGEF9, ARID1A, ARID1B, ARID2, ARID3A, ARID3B, ARID3C, ARID4A, ARID4B, ARID5A, ARID5B, ARIH1, ARIH2, ARIH2OS, ARK2C, ARK2N, ARL1, ARL10,
ARL11, ARL13B, ARL14EP, ARL14EPL, ARL15, ARL16, ARL17A, ARL2, ARL2-SNX15, ARL2BP, ARL3, ARL4A, ARL4C, ARL4D, ARL5A, ARL5B, ARL5C, ARL6, ARL6IP1, ARL6IP4, ARL6IP5, ARL6IP6, ARL8A, ARL8B, ARMC1,
ARMC10, ARMC12, ARMC2, ARMC3, ARMC5, ARMC6, ARMC7, ARMC8, ARMC9, ARMCX2, ARMCX3, ARMCX4, ARMCX5, ARMCX6, ARMH1, ARMH3, ARMH4, ARNT, ARNT2, ARPC1A, ARPC1B, ARPC2, ARPC3, ARPC4, ARPC4-TTLL3,
ARPC5, ARPC5L, ARPIN, ARPIN-AP3S2, ARPP19, ARPP21, ARRB1, ARRB2, ARRDC1, ARRDC2, ARRDC3, ARRDC4, ARSA, ARSB, ARSD, ARSG, ARSI, ARSK, ARSL, ART3, ARTN, ARV1, ARVCF, ASAH1, ASAH2B,
ASAP1, ASAP2, ASAP3, ASB1, ASB13, ASB16, ASB2, ASB3, ASB5, ASB6, ASB7, ASB8, ASCC1, ASCC2, ASCC3, ASCL1, ASDURF, ASF1A, ASF1B, ASGR1, ASH1L, ASH2L, ASIC1, ASIC3, ASIP,
ASL, ASMTL, ASNS, ASNSD1, ASPDH, ASPH, ASPHD1, ASPHD2, ASPM, ASPSCR1, ASTE1, ASTL, ASTN2, ASXL1, ASXL2, ASZ1, ATAD1, ATAD2, ATAD2B, ATAD3A, ATAD3B, ATAD5, ATAT1, ATCAY, ATE1,
ATF1, ATF2, ATF3, ATF4, ATF5, ATF6, ATF6B, ATF7, ATF7-NPFF, ATF7IP, ATF7IP2, ATG10, ATG101, ATG12, ATG13, ATG14, ATG16L1, ATG16L2, ATG2A, ATG2B, ATG3, ATG4A, ATG4B, ATG4C, ATG4D,
ATG5, ATG7, ATG9A, ATG9B, ATIC, ATL1, ATL2, ATL3, ATM, ATMIN, ATN1, ATOSA, ATOSB, ATOX1, ATP10A, ATP10D, ATP11A, ATP11B, ATP11C, ATP12A, ATP13A1, ATP13A2, ATP13A3, ATP13A4, ATP1A1,
ATP1A3, ATP1B1, ATP1B3, ATP23, ATP2A1, ATP2A2, ATP2A3, ATP2B1, ATP2B4, ATP2C1, ATP2C2, ATP5F1A, ATP5F1B, ATP5F1C, ATP5F1D, ATP5F1E, ATP5F1EP2, ATP5IF1, ATP5MC1, ATP5MC2, ATP5MC3, ATP5ME, ATP5MF, ATP5MF-PTCD1, ATP5MG,
ATP5MJ, ATP5MK, ATP5PB, ATP5PD, ATP5PF, ATP5PO, ATP6AP1, ATP6AP1L, ATP6AP2, ATP6V0A1, ATP6V0A2, ATP6V0A4, ATP6V0B, ATP6V0C, ATP6V0D1, ATP6V0E1, ATP6V0E2, ATP6V1A, ATP6V1B1, ATP6V1B2, ATP6V1C1, ATP6V1C2, ATP6V1D, ATP6V1E1, ATP6V1E2,
ATP6V1F, ATP6V1G1, ATP6V1G2, ATP6V1G2-DDX39B, ATP6V1H, ATP7A, ATP7B, ATP8A1, ATP8B1, ATP8B2, ATP8B3, ATP8B4, ATP9A, ATP9B, ATPAF1, ATPAF2, ATPSCKMT, ATR, ATRAID, ATRIP, ATRN, ATRNL1, ATRX, ATXN1, ATXN10,
ATXN1L, ATXN2, ATXN2L, ATXN3, ATXN7, ATXN7L1, ATXN7L2, ATXN7L3, ATXN7L3B, AUH, AUNIP, AUP1, AURKA, AURKAIP1, AURKB, AUTS2, AVEN, AVIL, AVL9, AVPI1, AVPR2, AWAT2, AXDND1, AXIN1, AXIN2,
AXL, AZGP1, AZI2, AZIN1, AZIN2, B2M, B3GALNT1, B3GALNT2, B3GALT2, B3GALT4, B3GALT6, B3GAT1, B3GAT3, B3GLCT, B3GNT2, B3GNT3, B3GNT4, B3GNT5, B3GNT7, B3GNT8, B4GALNT1, B4GALNT3, B4GALT1, B4GALT2, B4GALT3,
B4GALT4, B4GALT5, B4GALT6, B4GALT7, B4GAT1, B9D1, B9D2, BAALC, BABAM1, BABAM2, BACE1, BACE2, BACH1, BACH2, BAD, BAG1, BAG2, BAG3, BAG4, BAG5, BAG6, BAHCC1, BAHD1, BAIAP2, BAIAP2L1,
BAIAP3, BAK1, BAMBI, BANF1, BANK1, BANP, BAP1, BAP18, BARHL1, BARHL2, BARX1, BASP1, BATF, BATF2, BATF3, BAX, BAZ1A, BAZ1B, BAZ2A, BAZ2B, BBC3, BBIP1, BBLN, BBOF1, BBS1,
BBS10, BBS12, BBS2, BBS4, BBS5, BBS7, BBS9, BBX, BCAM, BCAN, BCAP29, BCAP31, BCAR1, BCAR3, BCAS1, BCAS2, BCAS3, BCAS4, BCAT1, BCAT2, BCCIP, BCDIN3D, BCKDHA, BCKDHB, BCKDK,
BCL10, BCL11A, BCL11B, BCL2, BCL2A1, BCL2L1, BCL2L11, BCL2L12, BCL2L13, BCL2L14, BCL2L15, BCL3, BCL6, BCL6B, BCL7A, BCL7B, BCL7C, BCL9, BCL9L, BCLAF1, BCLAF3, BCO1, BCO2, BCOR, BCORL1,
BCR, BCS1L, BDH1, BDNF, BDP1, BEAN1, BECN1, BEGAIN, BEND3, BEND4, BEND5, BEND6, BEND7, BEST2, BEST3, BET1, BET1L, BEX2, BEX3, BEX4, BFAR, BFSP1, BFSP2, BHLHE40, BHLHE41,
BHMT, BICC1, BICD1, BICD2, BICDL1, BICRA, BICRAL, BID, BIK, BIN1, BIN2, BIN3, BIRC2, BIRC3, BIRC5, BIRC6, BIVM, BKGD, BLCAP, BLM, BLMH, BLNK, BLOC1S1, BLOC1S2, BLOC1S3,
BLOC1S4, BLOC1S5, BLOC1S5-TXNDC5, BLOC1S6, BLTP1, BLTP2, BLTP3A, BLTP3B, BLVRB, BLZF1, BMAL1, BMAL2, BMF, BMI1, BMP1, BMP2K, BMP3, BMP4, BMP6, BMP7, BMP8A, BMP8B, BMPER, BMPR1A, BMPR1B,
BMPR2, BMS1, BNC1, BNC2, BNIP1, BNIP2, BNIP3, BNIP3L, BOC, BOD1, BOD1L1, BOLA1, BOLA3, BOLL, BOP1, BORA, BORCS5, BORCS6, BORCS7, BORCS7-ASMT, BORCS8, BPGM, BPHL, BPI, BPIFB4,
BPNT1, BPNT2, BPTF, BRAF, BRAP, BRAT1, BRCA1, BRCA2, BRCC3, BRD1, BRD10, BRD2, BRD3, BRD3OS, BRD4, BRD7, BRD8, BRD9, BRDT, BRF1, BRF2, BRI3, BRI3BP, BRIP1, BRIX1,
BRK1, BRME1, BRMS1, BRMS1L, BROX, BRPF1, BRPF3, BRSK1, BRSK2, BRWD1, BRWD3, BSCL2, BSDC1, BSG, BST1, BST2, BSX, BTAF1, BTBD1, BTBD10, BTBD19, BTBD3, BTBD6, BTBD7, BTBD8,
BTBD9, BTD, BTF3, BTF3L4, BTG1, BTG2, BTG3, BTG4, BTK, BTLA, BTN1A1, BTN2A1, BTN2A2, BTN3A1, BTN3A2, BTN3A3, BTNL8, BTNL9, BTRC, BUB1, BUB1B, BUB3, BUD13, BUD23, BUD31,
BYSL, BZW1, BZW2, C10orf143, C10orf55, C10orf67, C10orf90, C11orf21, C11orf24, C11orf52, C11orf65, C11orf68, C11orf71, C11orf91, C11orf96, C11orf97, C11orf98, C12orf42, C12orf43, C12orf56, C12orf57, C12orf60, C12orf76, C13orf46, C14orf119,
C14orf132, C14orf39, C14orf93, C15orf40, C15orf61, C15orf62, C16orf46, C16orf54, C16orf86, C16orf90, C16orf95, C17orf100, C17orf107, C17orf58, C17orf67, C17orf75, C18orf21, C18orf32, C18orf54, C19orf12, C19orf25, C19orf38, C19orf44, C19orf47, C19orf48P,
C19orf53, C19orf81, C1D, C1GALT1, C1GALT1C1, C1orf105, C1orf122, C1orf141, C1orf159, C1orf167, C1orf174, C1orf198, C1orf21, C1orf216, C1orf232, C1orf35, C1orf50, C1orf52, C1orf53, C1orf54, C1orf56, C1orf74, C1QA, C1QB, C1QBP,
C1QL1, C1QL3, C1QTNF1, C1QTNF12, C1QTNF6, C1QTNF8, C1QTNF9, C1R, C1RL, C1S, C2, C20orf144, C20orf203, C20orf204, C20orf96, C21orf58, C21orf91, C22orf23, C22orf39, C22orf46P, C2CD2, C2CD2L, C2CD3, C2CD4C, C2CD5,
C2orf15, C2orf42, C2orf68, C2orf69, C2orf72, C2orf76, C2orf81, C2orf92, C3, C3AR1, C3orf18, C3orf38, C3orf49, C3orf52, C3orf62, C3orf80, C3orf86P, C4BPB, C4orf17, C4orf33, C4orf36, C4orf46, C4orf54, C5, C5AR1,
C5orf15, C5orf22, C5orf24, C5orf34, C5orf47, C5orf52, C5orf58, C5orf63, C6orf120, C6orf132, C6orf136, C6orf141, C6orf47, C6orf52, C6orf58, C6orf62, C6orf89, C7orf25, C7orf33, C7orf57, C8G, C8orf33, C8orf44, C8orf58, C8orf76,
C8orf82, C8orf88, C9, C9orf40, C9orf43, C9orf72, C9orf78, C9orf85, CA1, CA10, CA11, CA12, CA13, CA14, CA2, CA4, CA5B, CA7, CA9, CAAP1, CAB39, CAB39L, CABIN1, CABLES1, CABLES2,
CABP1, CABP4, CABYR, CACFD1, CACHD1, CACNA1A, CACNA1C, CACNA1D, CACNA1E, CACNA1F, CACNA1G, CACNA1H, CACNA1S, CACNA2D1, CACNA2D2, CACNA2D4, CACNB2, CACNB3, CACNB4, CACNG2, CACTIN, CACUL1, CACYBP, CAD, CADM1,
CADM2, CADM4, CAGE1, CALB1, CALB2, CALCB, CALCOCO1, CALCOCO2, CALD1, CALHM2, CALHM3, CALHM6, CALM1, CALM2, CALM3, CALML3, CALML4, CALN1, CALR, CALR3, CALU, CAMK1D, CAMK2B, CAMK2D, CAMK2G,
CAMK2N1, CAMK2N2, CAMK4, CAMKK1, CAMKK2, CAMKMT, CAMKV, CAMLG, CAMP, CAMSAP1, CAMSAP2, CAMSAP3, CAMTA1, CAMTA2, CAND1, CAND2, CANT1, CANX, CAP1, CAPG, CAPN1, CAPN10, CAPN12, CAPN13, CAPN14,
CAPN15, CAPN2, CAPN3, CAPN5, CAPN7, CAPNS1, CAPRIN1, CAPRIN2, CAPS2, CAPZA1, CAPZA2, CAPZB, CARD10, CARD14, CARD16, CARD19, CARD6, CARD8, CARD9, CARF, CARHSP1, CARINH, CARM1, CARMIL1, CARMIL2,
CARMIL3, CARNMT1, CARNS1, CARS1, CARS2, CASC3, CASD1, CASK, CASKIN1, CASKIN2, CASP1, CASP10, CASP2, CASP3, CASP4, CASP6, CASP7, CASP8, CASP9, CASQ1, CASR, CASS4, CAST, CASTOR1, CASTOR3P,
CASZ1, CAT, CATIP, CATSPER4, CATSPERB, CATSPERD, CATSPERE, CATSPERG, CATSPERZ, CAV1, CAV2, CAVIN3, CBARP, CBFA2T2, CBFA2T3, CBFB, CBL, CBLB, CBLIF, CBLL1, CBLN2, CBLN3, CBR1, CBR4, CBX1,
CBX3, CBX4, CBX5, CBX6, CBX7, CBX8, CBY1, CC2D1A, CC2D1B, CC2D2B, CCAR1, CCAR2, CCBE1, CCDC102A, CCDC102B, CCDC106, CCDC107, CCDC110, CCDC112, CCDC116, CCDC117, CCDC12, CCDC121, CCDC122, CCDC124,
CCDC125, CCDC126, CCDC127, CCDC13, CCDC134, CCDC136, CCDC137, CCDC138, CCDC14, CCDC141, CCDC142, CCDC146, CCDC148, CCDC149, CCDC15, CCDC150, CCDC154, CCDC157, CCDC159, CCDC163, CCDC167, CCDC170, CCDC171, CCDC172, CCDC174,
CCDC175, CCDC177, CCDC18, CCDC181, CCDC183, CCDC184, CCDC185, CCDC186, CCDC187, CCDC190, CCDC191, CCDC194, CCDC196, CCDC198, CCDC22, CCDC24, CCDC25, CCDC28A, CCDC28A-AS1, CCDC28B, CCDC3, CCDC30, CCDC32, CCDC33, CCDC34,
CCDC38, CCDC39, CCDC40, CCDC42, CCDC43, CCDC47, CCDC50, CCDC51, CCDC57, CCDC59, CCDC6, CCDC61, CCDC62, CCDC63, CCDC66, CCDC68, CCDC69, CCDC7, CCDC70, CCDC71, CCDC71L, CCDC73, CCDC74A, CCDC77, CCDC78,
CCDC81, CCDC82, CCDC83, CCDC85A, CCDC85B, CCDC85C, CCDC86, CCDC87, CCDC88A, CCDC88B, CCDC88C, CCDC89, CCDC9, CCDC90B, CCDC91, CCDC92, CCDC93, CCDC97, CCDC9B, CCER2, CCHCR1, CCK, CCL14, CCL17, CCL18,
CCL20, CCL23, CCL27, CCL28, CCL3, CCL3L1, CCL4, CCL4L1, CCL5, CCM2, CCN1, CCNA2, CCNB1, CCNB1IP1, CCNB2, CCNB3, CCNC, CCND1, CCND2, CCND3, CCNDBP1, CCNE1, CCNE2, CCNF, CCNG1,
CCNG2, CCNH, CCNI, CCNI2, CCNJ, CCNJL, CCNK, CCNL1, CCNL2, CCNO, CCNQ, CCNT1, CCNT2, CCNY, CCNYL1, CCP110, CCPG1, CCR1, CCR10, CCR2, CCR3, CCR4, CCR5, CCR6, CCR7,
CCRL2, CCS, CCSAP, CCSER1, CCSER2, CCT2, CCT3, CCT4, CCT5, CCT6A, CCT6B, CCT7, CCT8, CCZ1, CCZ1B, CD101, CD109, CD151, CD160, CD163L1, CD164, CD177, CD19, CD1A, CD1B,
CD2, CD200R1, CD22, CD226, CD24, CD244, CD247, CD248, CD27, CD274, CD276, CD28, CD2AP, CD2BP2, CD300A, CD300C, CD300LD, CD300LG, CD320, CD33, CD36, CD37, CD38, CD3D, CD3E,
CD3G, CD4, CD40, CD40LG, CD44, CD46, CD47, CD48, CD5, CD52, CD53, CD55, CD58, CD59, CD6, CD63, CD68, CD69, CD7, CD70, CD72, CD74, CD79A, CD79B, CD80,
CD81, CD82, CD83, CD86, CD8A, CD9, CD96, CD99, CD99L2, CDADC1, CDAN1, CDC123, CDC14A, CDC14B, CDC16, CDC20, CDC20B, CDC23, CDC25A, CDC25B, CDC25C, CDC26, CDC27, CDC34, CDC37,
CDC37L1, CDC40, CDC42, CDC42BPA, CDC42BPB, CDC42BPG, CDC42EP1, CDC42EP2, CDC42EP3, CDC42EP4, CDC42SE1, CDC42SE2, CDC45, CDC50A, CDC5L, CDC6, CDC7, CDC73, CDCA2, CDCA3, CDCA4, CDCA5, CDCA7, CDCA7L, CDCA8,
CDCP1, CDCP2, CDH1, CDH11, CDH12, CDH15, CDH17, CDH2, CDH22, CDH23, CDH24, CDH3, CDH5, CDH7, CDH8, CDHR1, CDHR2, CDHR3, CDHR5, CDIN1, CDIP1, CDIPT, CDK1, CDK10, CDK11A,
CDK11B, CDK12, CDK13, CDK14, CDK15, CDK16, CDK17, CDK18, CDK19, CDK2, CDK20, CDK2AP1, CDK2AP2, CDK4, CDK5, CDK5R1, CDK5R2, CDK5RAP1, CDK5RAP2, CDK5RAP3, CDK6, CDK7, CDK8, CDK9, CDKAL1,
CDKL1, CDKL2, CDKL3, CDKL4, CDKL5, CDKN1A, CDKN1B, CDKN1C, CDKN2A, CDKN2AIP, CDKN2B, CDKN2C, CDKN2D, CDKN3, CDNF, CDO1, CDON, CDPF1, CDR2, CDR2L, CDS1, CDS2, CDT1, CDV3, CDX2,
CDYL, CDYL2, CEACAM1, CEACAM16, CEACAM21, CEACAM3, CEACAM7, CEBPA, CEBPB, CEBPE, CEBPG, CEBPZ, CEBPZOS, CECR2, CEL, CELF1, CELF2, CELF3, CELF4, CELF5, CELF6, CELSR1, CELSR2, CELSR3, CEMIP2,
CEMP1, CENATAC, CENPA, CENPB, CENPBD1P, CENPC, CENPE, CENPF, CENPH, CENPI, CENPK, CENPL, CENPM, CENPN, CENPO, CENPP, CENPQ, CENPS, CENPS-CORT, CENPT, CENPU, CENPV, CENPW, CENPX, CEP104,
CEP112, CEP120, CEP126, CEP128, CEP131, CEP135, CEP152, CEP162, CEP164, CEP170, CEP170B, CEP19, CEP192, CEP20, CEP250, CEP290, CEP295, CEP350, CEP41, CEP43, CEP44, CEP55, CEP57, CEP57L1, CEP63,
CEP68, CEP70, CEP72, CEP76, CEP78, CEP83, CEP85, CEP85L, CEP89, CEP95, CEP97, CEPT1, CERCAM, CERK, CERKL, CERS2, CERS4, CERS5, CERS6, CERT1, CES1, CES2, CES3, CES4A, CES5A,
CETN3, CETP, CFAP119, CFAP141, CFAP157, CFAP184, CFAP20, CFAP206, CFAP20DC, CFAP210, CFAP251, CFAP263, CFAP276, CFAP298, CFAP298-TCP10L, CFAP299, CFAP36, CFAP410, CFAP418, CFAP43, CFAP44, CFAP46, CFAP52, CFAP53, CFAP54,
CFAP57, CFAP58, CFAP61, CFAP65, CFAP68, CFAP69, CFAP70, CFAP73, CFAP74, CFAP77, CFAP91, CFAP92, CFAP96, CFAP97, CFAP99, CFDP1, CFH, CFHR3, CFHR4, CFI, CFL1, CFL2, CFLAR, CFTR, CGAS,
CGB7, CGGBP1, CGN, CGRRF1, CH25H, CHAC1, CHAC2, CHADL, CHAF1A, CHAF1B, CHAMP1, CHCHD1, CHCHD10, CHCHD2, CHCHD3, CHCHD4, CHCHD5, CHCHD6, CHCHD7, CHCT1, CHD1, CHD1L, CHD2, CHD3, CHD4,
CHD6, CHD7, CHD8, CHD9, CHDH, CHEK1, CHEK2, CHERP, CHFR, CHGB, CHI3L1, CHI3L2, CHIA, CHIC2, CHID1, CHIT1, CHKA, CHKB, CHKB-CPT1B, CHL1, CHLSN, CHM, CHML, CHMP1A, CHMP1B,
CHMP2A, CHMP2B, CHMP3, CHMP4A, CHMP4B, CHMP4C, CHMP5, CHMP6, CHMP7, CHN1, CHN2, CHORDC1, CHP1, CHPF, CHPF2, CHPT1, CHRAC1, CHRD, CHRM3, CHRNA1, CHRNA3, CHRNA4, CHRNA5, CHRNA6, CHRNA7,
CHRNB1, CHRNB2, CHRNE, CHST10, CHST11, CHST12, CHST14, CHST15, CHST3, CHST7, CHST8, CHST9, CHSY1, CHTF18, CHTF8, CHTOP, CHUK, CHURC1, CHURC1-FNTB, CIAO1, CIAO2A, CIAO2B, CIAO3, CIAPIN1, CIART,
CIB1, CIB2, CIB4, CIBAR1, CIC, CIDEB, CIITA, CILK1, CIMAP1B, CIMAP3, CIMIP1, CIMIP2C, CIMIP4, CIMIP5, CIMIP6, CIMIP7, CINP, CIP2A, CIPC, CIRBP, CIROP, CIROZ, CIRSR, CISD1, CISD2,
CISD3, CISH, CIT, CITED1, CITED2, CITED4, CIZ1, CKAP2, CKAP2L, CKAP4, CKAP5, CKB, CKLF, CKLF-CMTM1, CKMT2, CKS1B, CKS2, CLASP1, CLASP2, CLASRP, CLBA1, CLCA1, CLCC1, CLCF1, CLCN1,
CLCN2, CLCN3, CLCN5, CLCN6, CLCN7, CLCNKB, CLDN1, CLDN10, CLDN11, CLDN12, CLDN15, CLDN16, CLDN22, CLDN23, CLDN24, CLDN3, CLDN6, CLDN7, CLDND1, CLDND2, CLEC10A, CLEC12A, CLEC16A, CLEC18B, CLEC1B,
CLEC2B, CLEC2D, CLEC4E, CLECL1, CLGN, CLHC1, CLIC1, CLIC3, CLIC4, CLIC5, CLINT1, CLIP1, CLIP2, CLIP4, CLK1, CLK2, CLK3, CLK4, CLMB, CLMP, CLN3, CLN5, CLN6, CLN8, CLNK,
CLNS1A, CLOCK, CLP1, CLPB, CLPP, CLPSL1, CLPTM1, CLPTM1L, CLPX, CLSPN, CLSTN1, CLSTN2, CLSTN3, CLTA, CLTB, CLTC, CLTCL1, CLU, CLUH, CLUL1, CLVS1, CLXN, CLYBL, CMAS, CMBL,
CMC1, CMC2, CMC4, CMIP, CMKLR1, CMPK1, CMPK2, CMSS1, CMTM2, CMTM3, CMTM4, CMTM6, CMTM7, CMTM8, CMTR1, CMTR2, CNBD2, CNBP, CNDP1, CNDP2, CNEP1R1, CNGA1, CNGA3, CNGA4, CNIH1,
CNIH2, CNIH3, CNIH4, CNKSR1, CNKSR2, CNKSR3, CNMD, CNN2, CNN3, CNNM2, CNNM3, CNNM4, CNOT1, CNOT10, CNOT11, CNOT12, CNOT2, CNOT3, CNOT4, CNOT6, CNOT6L, CNOT7, CNOT8, CNOT9, CNP,
CNPPD1, CNPY2, CNPY3, CNPY4, CNR1, CNR2, CNST, CNTD1, CNTFR, CNTN1, CNTN2, CNTN4, CNTN5, CNTNAP1, CNTNAP5, CNTRL, CNTROB, COA1, COA3, COA4, COA5, COA6, COA7, COA8, COASY,
COBLL1, COCH, COG1, COG2, COG3, COG4, COG5, COG6, COG7, COG8, COIL, COL11A1, COL12A1, COL13A1, COL15A1, COL16A1, COL17A1, COL19A1, COL1A1, COL1A2, COL21A1, COL25A1, COL26A1, COL27A1, COL2A1,
COL3A1, COL4A1, COL4A2, COL4A3, COL4A4, COL4A5, COL5A1, COL5A3, COL6A1, COL6A6, COL9A1, COL9A2, COL9A3, COLEC12, COLGALT1, COLGALT2, COMMD1, COMMD10, COMMD2, COMMD3, COMMD3-BMI1, COMMD4, COMMD5, COMMD6, COMMD7,
COMMD8, COMMD9, COMT, COMTD1, COP1, COPA, COPB1, COPB2, COPE, COPG1, COPG2, COPS2, COPS3, COPS4, COPS5, COPS6, COPS7A, COPS7B, COPS8, COPS9, COPZ1, COPZ2, COQ10A, COQ10B, COQ2,
COQ3, COQ4, COQ5, COQ6, COQ7, COQ8A, COQ8B, COQ9, CORIN, CORO1A, CORO1B, CORO1C, CORO2A, CORO2B, CORO6, CORO7, CORO7-PAM16, COTL1, COX10, COX11, COX14, COX15, COX16, COX17, COX18,
COX19, COX20, COX4I1, COX5A, COX5B, COX6A1, COX6B1, COX6B2, COX6C, COX7A2, COX7A2L, COX7B, COX7C, COX8A, COXFA4, COXFA4L2, COXFA4L3, CPA4, CPAP, CPD, CPE, CPEB1, CPEB2, CPEB3, CPEB4,
CPED1, CPLANE1, CPLANE2, CPLX1, CPLX2, CPM, CPNE1, CPNE2, CPNE3, CPNE4, CPNE5, CPNE6, CPNE7, CPNE8, CPOX, CPPED1, CPQ, CPS1, CPSF1, CPSF2, CPSF3, CPSF4, CPSF6, CPSF7, CPT1A,
CPT1C, CPT2, CPTP, CPVL, CPXM1, CPXM2, CPZ, CR2, CRABP2, CRACD, CRACDL, CRACR2A, CRACR2B, CRADD, CRAMP1, CRAT, CRB1, CRB2, CRBN, CRCP, CREB1, CREB3, CREB3L1, CREB3L2, CREB3L4,
CREB5, CREBBP, CREBL2, CREBRF, CREBZF, CREG1, CREG2, CRELD1, CRELD2, CREM, CRHR1, CRHR2, CRIM1, CRIP1, CRIP2, CRIP3, CRIPAK, CRIPT, CRISPLD1, CRK, CRKL, CRLF1, CRLF2, CRLF3, CRLS1,
CRNKL1, CROCC, CROT, CRPPA, CRTAM, CRTAP, CRTC1, CRTC2, CRTC3, CRX, CRY1, CRY2, CRYAB, CRYBA2, CRYBG1, CRYBG2, CRYBG3, CRYGN, CRYGS, CRYL1, CRYM, CRYZ, CRYZL1, CS, CSAD,
CSDE1, CSE1L, CSF1, CSF1R, CSF2, CSF3R, CSGALNACT1, CSGALNACT2, CSHL1, CSK, CSKMT, CSMD1, CSMD3, CSNK1A1, CSNK1A1L, CSNK1D, CSNK1E, CSNK1G1, CSNK1G2, CSNK1G3, CSNK2A1, CSNK2A2, CSNK2B, CSPG5, CSPP1,
CSRNP1, CSRNP2, CSRP1, CSRP2, CST3, CST6, CST7, CST9, CSTB, CSTF1, CSTF2, CSTF2T, CSTF3, CSTL1, CSTPP1, CT62, CT83, CTBP1, CTBP2, CTBS, CTC1, CTCF, CTDNEP1, CTDP1, CTDSP1,
CTDSP2, CTDSPL, CTDSPL2, CTH, CTHRC1, CTIF, CTLA4, CTNNA1, CTNNA2, CTNNA3, CTNNAL1, CTNNB1, CTNNBIP1, CTNNBL1, CTNND1, CTNND2, CTNS, CTPS1, CTPS2, CTR9, CTRB1, CTRB2, CTRL, CTSA, CTSB,
CTSC, CTSD, CTSF, CTSH, CTSK, CTSL, CTSO, CTSS, CTSV, CTSW, CTSZ, CTTN, CTTNBP2, CTTNBP2NL, CTU1, CTU2, CUEDC1, CUEDC2, CUL1, CUL2, CUL3, CUL4A, CUL4B, CUL5, CUL7,
CUL9, CUTA, CUTC, CUX1, CUX2, CWC15, CWC22, CWC25, CWC27, CWF19L1, CWF19L2, CX3CL1, CXADR, CXCL10, CXCL11, CXCL12, CXCL16, CXCL2, CXCL6, CXCR1, CXCR3, CXCR4, CXCR5, CXCR6, CXorf38,
CXorf58, CXorf65, CXXC1, CXXC5, CYB561, CYB561A3, CYB561D1, CYB561D2, CYB5A, CYB5B, CYB5D1, CYB5D2, CYB5R1, CYB5R2, CYB5R3, CYB5R4, CYB5R5, CYBA, CYBC1, CYBRD1, CYC1, CYCS, CYFIP1, CYFIP2, CYGB,
CYLD, CYP11B2, CYP17A1, CYP19A1, CYP1A1, CYP1B1, CYP20A1, CYP26A1, CYP27B1, CYP27C1, CYP2B6, CYP2E1, CYP2R1, CYP2U1, CYP39A1, CYP46A1, CYP4F22, CYP4V2, CYP51A1, CYP7A1, CYREN, CYRIA, CYRIB, CYS1, CYSLTR1,
CYSLTR2, CYSRT1, CYSTM1, CYTH1, CYTH2, CYTH3, CYTH4, CYTIP, CYTL1, CZIB, D2HGDH, DAAM1, DAB1, DAB2, DAB2IP, DACH1, DACT1, DACT3, DAD1, DAG1, DAGLA, DAGLB, DALRD3, DAO, DAOA,
DAP, DAP3, DAPK1, DAPK2, DAPK3, DAPP1, DARS1, DARS2, DAW1, DAXX, DAZAP1, DAZAP2, DBF4, DBF4B, DBI, DBN1, DBNDD1, DBNDD2, DBNL, DBP, DBR1, DBT, DBX1, DCAF1, DCAF11,
DCAF12, DCAF12L1, DCAF13, DCAF15, DCAF16, DCAF17, DCAF4, DCAF5, DCAF6, DCAF7, DCAF8, DCAKD, DCBLD1, DCBLD2, DCC, DCDC2, DCK, DCLK1, DCLK2, DCLRE1A, DCLRE1B, DCLRE1C, DCP1A, DCP1B, DCP2,
DCPH1, DCT, DCTD, DCTN1, DCTN2, DCTN3, DCTN4, DCTN5, DCTN6, DCTPP1, DCUN1D1, DCUN1D2, DCUN1D3, DCUN1D4, DCUN1D5, DCXR, DDA1, DDAH1, DDAH2, DDB1, DDB2, DDHD1, DDHD2, DDI1, DDI2,
DDIAS, DDIT3, DDIT4, DDIT4L, DDN, DDO, DDOST, DDR1, DDRGK1, DDX1, DDX10, DDX11, DDX17, DDX18, DDX19A, DDX19B, DDX21, DDX23, DDX24, DDX25, DDX27, DDX28, DDX31, DDX39A, DDX39B,
DDX3X, DDX3Y, DDX4, DDX41, DDX42, DDX46, DDX47, DDX49, DDX5, DDX50, DDX51, DDX52, DDX54, DDX55, DDX56, DDX59, DDX6, DDX60, DDX60L, DEAF1, DECR1, DECR2, DEDD, DEDD2, DEF6,
DEF8, DEFB129, DEFB135, DEGS1, DEGS2, DEK, DELE1, DEMA1, DENND10, DENND11, DENND1A, DENND1B, DENND1C, DENND2A, DENND2B, DENND2C, DENND2D, DENND3, DENND4A, DENND4B, DENND4C, DENND5A, DENND5B, DENND6A, DENND6B,
DENR, DEPDC1, DEPDC1B, DEPDC4, DEPDC5, DEPDC7, DEPTOR, DERA, DERL1, DERL2, DERL3, DERPC, DESI1, DESI2, DET1, DEUP1, DEXI, DFFA, DFFB, DGAT1, DGAT2, DGCR2, DGCR6L, DGCR8, DGKA,
DGKD, DGKE, DGKG, DGKH, DGKI, DGKQ, DGKZ, DGLUCY, DGUOK, DHCR24, DHCR7, DHDDS, DHDH, DHFR, DHFR2, DHODH, DHPS, DHRS1, DHRS12, DHRS13, DHRS2, DHRS3, DHRS4, DHRS4L2, DHRS7,
DHRS7B, DHRSX, DHTKD1, DHX15, DHX16, DHX29, DHX30, DHX32, DHX33, DHX34, DHX35, DHX36, DHX37, DHX38, DHX40, DHX57, DHX58, DHX8, DHX9, DIABLO, DIAPH1, DIAPH2, DIAPH3, DICER1, DIDO1,
DIMT1, DIO1, DIP2A, DIP2B, DIP2C, DIPK1A, DIPK1B, DIPK2A, DIRAS1, DIRAS2, DIS3, DIS3L, DIS3L2, DISC1, DISP2, DISP3, DIXDC1, DKC1, DKK1, DKK2, DKKL1, DLAT, DLC1, DLD, DLEC1,
DLEU1, DLG1, DLG2, DLG3, DLG4, DLG5, DLGAP1, DLGAP2, DLGAP4, DLGAP5, DLK1, DLK2, DLL1, DLL4, DLST, DLX1, DLX2, DLX3, DLX4, DLX5, DLX6, DMAC2, DMAC2L, DMAP1, DMC1,
DMD, DMGDH, DMKN, DMPK, DMRT1, DMRT2, DMRT3, DMTF1, DMTN, DMWD, DMXL1, DMXL2, DNA2, DNAAF1, DNAAF10, DNAAF11, DNAAF19, DNAAF3, DNAAF5, DNAAF6, DNAAF8, DNAAF9, DNAH1, DNAH10, DNAH11,
DNAH12, DNAH14, DNAH17, DNAH2, DNAH3, DNAH6, DNAH7, DNAH8, DNAI1, DNAI2, DNAI3, DNAI4, DNAI7, DNAJA1, DNAJA2, DNAJA3, DNAJA4, DNAJB1, DNAJB11, DNAJB12, DNAJB13, DNAJB14, DNAJB2, DNAJB4, DNAJB5,
DNAJB6, DNAJB8, DNAJB9, DNAJC1, DNAJC10, DNAJC11, DNAJC12, DNAJC13, DNAJC14, DNAJC15, DNAJC16, DNAJC17, DNAJC18, DNAJC19, DNAJC2, DNAJC21, DNAJC22, DNAJC24, DNAJC25, DNAJC25-GNG10, DNAJC27, DNAJC28, DNAJC3, DNAJC30, DNAJC4,
DNAJC5, DNAJC5B, DNAJC6, DNAJC7, DNAJC8, DNAJC9, DNAL1, DNAL4, DNALI1, DNASE1, DNASE2, DNASE2B, DND1, DNHD1, DNLZ, DNM1, DNM1L, DNM2, DNM3, DNMBP, DNMT1, DNMT3A, DNMT3B, DNPEP, DNPH1,
DNTTIP1, DNTTIP2, DOC2A, DOC2B, DOCK1, DOCK10, DOCK11, DOCK2, DOCK3, DOCK4, DOCK5, DOCK6, DOCK7, DOCK8, DOCK9, DOHH, DOK1, DOK2, DOK3, DOK4, DOK6, DOK7, DOLK, DOLPP1, DONSON,
DOP1A, DOP1B, DORIP1, DOT1L, DPAGT1, DPCD, DPEP1, DPEP2, DPF1, DPF2, DPF3, DPH1, DPH2, DPH3, DPH5, DPH6, DPH7, DPM1, DPM2, DPM3, DPP3, DPP4, DPP6, DPP7, DPP8,
DPP9, DPY19L1, DPY19L2, DPY19L3, DPY19L4, DPY30, DPYD, DPYSL2, DPYSL3, DQX1, DR1, DRAM1, DRAM2, DRAP1, DRAXIN, DRC10, DRC11, DRC12, DRC2, DRC3, DRC4, DRC5, DRC7, DRC8, DRC9,
DRD1, DRD3, DRG1, DRG2, DRGX, DROSHA, DSC1, DSC3, DSCAML1, DSCC1, DSE, DSEL, DSN1, DSP, DSPP, DST, DSTN, DSTYK, DTD1, DTD2, DTL, DTNA, DTNB, DTNBP1, DTWD1,
DTWD2, DTX1, DTX3, DTX3L, DTX4, DTYMK, DUOX1, DUOX2, DUS1L, DUS2, DUS3L, DUS4L, DUSP1, DUSP10, DUSP11, DUSP12, DUSP13B, DUSP14, DUSP15, DUSP16, DUSP18, DUSP19, DUSP2, DUSP22, DUSP23,
DUSP28, DUSP3, DUSP4, DUSP5, DUSP6, DUSP7, DUSP8, DUSP9, DUT, DUXA, DVL1, DVL2, DVL3, DXO, DYDC1, DYDC2, DYM, DYNC1H1, DYNC1I1, DYNC1I2, DYNC1LI1, DYNC1LI2, DYNC2H1, DYNC2I1, DYNC2I2,
DYNC2LI1, DYNLL1, DYNLL2, DYNLRB1, DYNLRB2, DYNLT1, DYNLT2, DYNLT2B, DYNLT3, DYNLT4, DYNLT5, DYRK1A, DYRK1B, DYRK2, DYRK3, DYRK4, DYSF, DYTN, DZANK1, DZIP1, DZIP1L, DZIP3, E2F1, E2F2, E2F3,
E2F4, E2F5, E2F6, E2F7, E2F8, E4F1, EAF1, EAF2, EAPP, EARS2, EBAG9, EBF1, EBF2, EBF3, EBF4, EBLN2, EBNA1BP2, EBP, EBPL, ECD, ECE1, ECE2, ECH1, ECHDC1, ECHDC2,
ECHDC3, ECI1, ECI2, ECM1, ECM2, ECPAS, ECRG4, ECSIT, ECT2, EDA, EDAR, EDARADD, EDC3, EDC4, EDEM1, EDEM2, EDEM3, EDF1, EDN1, EDNRB, EDRF1, EEA1, EED, EEF1A1, EEF1AKMT1,
EEF1AKMT2, EEF1AKMT3, EEF1AKMT4, EEF1AKMT4-ECE2, EEF1B2, EEF1D, EEF1E1, EEF1E1-BLOC1S5, EEF1G, EEF2, EEF2K, EEF2KMT, EEFSEC, EEIG1, EEIG2, EEPD1, EFCAB10, EFCAB11, EFCAB12, EFCAB13, EFCAB14, EFCAB5, EFCAB6, EFCAB7, EFCAB8

Transcription factor: STAT5B (signal transducer and activator of transcription 5B)
